Organism: Homo sapiens
Source: miEAA, miRTarBase mature

microRNAs (1):
hsa-miR-320a-3p

microRNA set: MOCS1
